Organism: Homo sapiens
Source: Human Phenotype Ontology gene annotations

Genes with this phenotype in their diseases (2):
- KMT5B (lysine methyltransferase 5B): intellectual developmental disorder, autosomal dominant 51 (OMIM:617788, 1/7)
- RFX7 (regulatory factor X7): intellectual developmental disorder, autosomal dominant 71, with behavioral abnormalities (OMIM:620330, 1/11)

Phenotype: Fixated interests
Highly restricted, fixated interests that are abnormal in intensity or focus (e.g., strong attachment to or preoccupation with unusual objects, excessively circumscribed or perseverative interests).
Identifier: HP:4000070
Synonyms: Circumscribed interests; Restricted interests
Parent terms: is a Restricted or repetitive behaviors or interests
